semicircular canal morphogenesis
Macaca mulatta, Gene Ontology annotations

The process in which the anatomical structures of the semicircular canals are generated and organized.

Identifier: GO:0048752
Synonyms: embryonic semicircular canal morphogenesis
Parent terms: is a tube morphogenesis; is a embryonic morphogenesis; part of inner ear morphogenesis; part of semicircular canal development
Child terms with annotated genes: semicircular canal formation (1)
Aspect: biological process
Evidence codes: IBA biological aspect of ancestor; IEA electronic annotation

Genes annotated directly (2):
- SPARC (secreted protein acidic and cysteine rich): involved in, IBA
- TBX3 (T-box transcription factor 3): involved in, IEA

Further genes annotated to more specific terms (1):
HOXA1
